Organism: Homo sapiens
Source: Enrichr library HumanCyc 2016
Set type: genes taking part in a curated pathway
Resource: http://humancyc.org/

Genes (17):
- CSGALNACT2 (chondroitin sulfate N-acetylgalactosaminyltransferase 2)
- CHST11 (carbohydrate sulfotransferase 11)
- CSGALNACT1 (chondroitin sulfate N-acetylgalactosaminyltransferase 1)
- CHST13 (carbohydrate sulfotransferase 13)
- B3GAT3 (beta-1,3-glucuronyltransferase 3)
- CHST3 (carbohydrate sulfotransferase 3)
- CHST7 (carbohydrate sulfotransferase 7)
- XYLT2 (xylosyltransferase 2)
- UST (uronyl 2-sulfotransferase)
- CHST15 (carbohydrate sulfotransferase 15)
- B3GAT2 (beta-1,3-glucuronyltransferase 2)
- XYLT1 (xylosyltransferase 1)
- B3GAT1 (beta-1,3-glucuronyltransferase 1)
- CHST2 (carbohydrate sulfotransferase 2)
- CHST12 (carbohydrate sulfotransferase 12)
- B4GALT7 (beta-1,4-galactosyltransferase 7)
- B3GALT6 (beta-1,3-galactosyltransferase 6)

Gene list: chondroitin sulfate biosynthesis Homo sapiens PWY-6569
